Factor: TIGD6 (tigger transposable element derived 6)
Species: Homo sapiens
Database: ChIP-Atlas target genes
Method: ChIP-seq peaks within 1 kb of the transcription start site, averaged over public experiments; at most 1,000 genes are listed

Genes ranked by mean peak score (1000):
NPAS4 IQSEC3 XKR7 INSM2 HTR5A RAB37 CELSR3 RANBP3 CPLX2 L1CAM GLRA1 BARHL1 MTRNR2L2 CHGB EPHA10 SCRT1 SNAP25 NTSR2 MTRNR2L8 SCRT2 LHFPL5 PMS2 AIMP2 MAPK8IP2 PTPRS
LEMD3 GDAP1L1 GCFC2 SLC7A6OS PRMT7 CDIP1 UBE2Q1 CHRNB2 RBM28 AATF KDM3A HMGA1 RNF130 KCNK12 CCDC92B CHRM4 KATNA1 HES3 KLF11 VGF NPPB SRRM3 MMP24 HEMK2 HPCA
TIGD1 EIF4E2 PCNA IKZF3 SPOP UNC80 USP14 RFC1 HBQ1 PMVK SST DIABLO ANK1 PIK3R3 AIP SAYSD1 DTD2 STX16 GRM1 MLLT1 RABGGTA ODC1 CEP295 VWC2L OGDHL
HDAC2 PET117 KAT14 ABCC6 PRKDC MCM4 CCNL1 EVI5 PTPRN LRRC59 ENO1 DNAJC6 PTDSS1 MTERF3 GTF3A EIF4A3 DHDDS ZNF84 NOC3L SLC12A5 ZFYVE27 CMTR2 DDX1 CCDC107 STK25
ANKRD36 USP37 CNOT9 CHGA NEURL2 EPM2A CTSA MARCHF4 UTP11 SCGN EFCAB13 ANAPC11 ALYREF TRIM44 TINF2 PHF1 PUM2 LAMP1 SF3A2 SCFD1 PLEKHJ1 H4C12 SLC25A21 ANKRD36C TMEM106B
SVOP DPY19L4 NOL7 HECTD1 SLBP SEZ6 KANSL3 SLC39A3 DHRS4L2 VPS29 RAD9B CNPY3 CACYBP RPL31 TMEM181 NDUFAF5 ESF1 HS3ST2 HDAC4 FITM2 WDR36 GPCPD1 TBC1D13 PLD6 NSFL1C
WASHC2C MEX3D HEATR5A CCNC LRP2BP ANKRD37 POLE4 E2F6 MTF2 KRI1 DNAJC11 TPH2 CERS6 ARFGAP3 WDSUB1 RSPH3 RIOK2 NET1 TOMM34 MRTFB ABCA3 ZCCHC7 DYNLT2 ERMARD ITPRID2
ERLIN1 COPS7A ATRN NUBP1 ATIC RANBP2 PTP4A2 SNRPB2 MFF GDI2 SCAMP5 ACAD9 STMN3 NME1-NME2 NME1 WTAP SOD2 IFT38 USPL1 HMGB1 RRP1B HSF2BP CYB5R4 TMEM242 THUMPD2
LUC7L ENOSF1 ZNF337 NUF2 AGPS CDK5RAP1 PNPT1 WDR35 E2F3 METTL9 SLC25A10 POLR3E LRRC37A3 CKLF-CMTM1 CKLF SEC23A PDE4C CCDC88A GMCL1 BRMS1L C10orf88 RRN3 TMEM18 TCFL5 CENPA
PHF3 LOC112694756 NAGK RPS7 MOB4 ZFR AKAIN1 RMND5A PLEKHM3 C14orf119 ACIN1 POLR2J3 GATAD2A ATP6V1B2 FAM227B DTWD1 RBM18 MRRF MIPOL1 CCDC88C FZD5 TRIM67 CDCA7 FANCL NBPF1
NABP1 SCAF11 PCSK1 CRLS1 TCAIM TACO1 FMNL3 XPO5 POLH PGRMC2 PDE1C ANKAR RAD50 LTV1 NR1D1 EBAG9 RNASEH1 GTF3C3 NFAT5 TASOR CTNNB1 POLR1B RIF1 MAP1LC3B FBXO31
PGBD5 CFL2 CC2D1A BRME1 XKR9 PEX3 LACTB2 FOXRED2 ADAT2 NCOA5 PPP1CB ARL6IP1 STXBP6 NHLRC1 LDHA OPRM1 GOPC ZNF219 CALM1 PTPN4 LATS1 ESCO1 DHX40 EIF2B3 CNTRL
C5 H4C3 ZC3H6 PIGF MARCHF7 CRIPT PBLD NSUN5 HNRNPH3 SLC25A36 COMMD1 CCT4 MRPL3 BCL7C EIF2S2 ZNF292 ANO10 ABHD5 ZNF23 TOB1 NOB1 CSTF1 AURKA ANKRD36B SLC35F5
NUP62 MED23 IL4I1 ATF5 AARS2 CEP68 TSPAN10 PPP4R3A NPLOC4 VRK2 TTI1 RPRD1B MTX2 THNSL1 PSMF1 MSH5 EXD1 CHP1 G6PC3 USP40 NRL IPO4 FERMT1 B3GAT2 SRSF6
HSPE1-MOB4 HSPE1 HSPD1 COPS6 ACTR5 THUMPD3 HNRNPDL ENOPH1 BUD13 DCAF11 CCDC66 MTIF2 FBXL17 UBE2D3 TMX3 HM13 DNAH14 DDX18 CISD2 CCDC102B PKP4 NOP14 LCLAT1 GRK4 SPAG4
MAPK8 COQ9 CIAPIN1 EEF2K CALM2 MIA2 SRP68 BCL7B STX18 CRH PSMD3 PM20D2 EEA1 STAT1 SEH1L GINS1 INTS12 GSTCD FUS COMMD2 VAPB SCAND1 DCP1A SNRPB TUBGCP3
PEBP1 H4C15 H4C14 TUBA1B NAA20 ABT1 TMX4 SYP SIRT1 MSL2 GDAP1 DPY30 SRPK1 MRPL40 HIRA TRA2B RSL1D1 KPNB1 STK4 NCK1 GORASP2 GID8 DIDO1 TARS3 DDX56
TMEM230 TMEM186 PMM2 GOT2 ACYP2 ZNF280D AAR2 ZNF783 SUPT3H ARL5A ALKBH2 EFTUD2 DNAAF19 AVPI1 LDAH KIAA1958 HSDL2-AS1 RABL2B PHYHIPL C7orf25 TSEN54 REX1BD HES6 CASKIN2 PYURF
PIGY HERC3 TBC1D15 SNRPD1 NRSN1 LMCD1 ICE2 CBFA2T2 ZNF248 MAP2K2 TSEN15 SNX5 MGME1 LAP3 DCPS UBAP2L CISD1 LTAP1 BICDL1 TOB2 SLC7A5 RAD54L2 POLR2C PODXL2 PMS1
OSTM1 ORMDL1 NAE1 IRF9 ZCCHC3 ASCC3 WDR43 UBE2V2 RBM12 NHEJ1 HHIPL1 CPNE1 CCDC85C CAD ZBTB9 MRPL58 GZF1 CASC3 SLC9B1 PRKRA PJVK ALG1 TRMT6 TEFM MCM8
ESYT3 SCAPER POFUT1 PLAGL2 FRG1 RPL37 AXIN2 TM9SF1 RIOK1 GGA2 FAM133B CAGE1 CIMIP6 TANK RDH14 RAB5IF R3HDM2 FAM163B SLC71A1 COCH AMZ2 STAT3 EFHD1 CPQ VTA1
NMBR CCN2 WASHC1 PAXBP1 OPA1 FAAP20 EXOC2 CPNE4 TTPAL TENT4B ATP5F1E SMIM26 MESP2 CDC27 PSMA1 PDE3B DCP1B CLN6 FBXO33 ATAD2B ZSWIM7 TTC19 SGTA NEK3 GTF2H2
RPL5 OXSM NGLY1 ARPP19 TRIP4 MRPL44 LRIF1 AHI1 ZNF843 THUMPD1 SPTSSA ACBD6 CCDC83 YTHDF1 UNC50 SNF8 SHQ1 SEZ6L2 SC5D RPIA MTHFD2 COA5 ASPHD1 ARL2BP XRN2
SLC35A3 MTRFR ZBTB35 WASHC4 KPNA5 HLCS CDC16 C6orf89 ZSCAN26 TNFRSF21 NAT10 HMGN3 DUSP28 ANKMY1 THOC3 RNF146 UQCC1 RNF43 GGH NPM1 MTHFD1L DSN1 DNAJC10 ZSCAN30 TMEM70
RNF141 RMDN2 EIF3B PSMD7 PLAG1 KIAA1586 FOXN2 FOXJ3 CHCHD7 TMEM268 PSMD9 NSG2 HPD THAP5 PDHB MED31 FRA10AC1 DNAJB9 C17orf100 ACSL3 USP4 TMEM179 SLC30A6 NDUFA10 NAPB
CEP83 CEP192 AP3B2 ZNF391 GTF2H2C_2 GINS3 TRPM7 SRP54 MTHFD1 MLH3 HPS5 HINFP GTF2H1 AP1G2 AGK PYGB POLR2D ZNG1E SLC25A40 NPRL2 NGDN LRRC58 DBF4 CYB561D2 MBIP
DUS1L CITED2 BAIAP2 TAF1B PRMT5 PPAN-P2RY11 PPAN MYLIP G2E3 SLC44A1 RBM45 JRKL GRIA2 CSE1L CCDC82 TTC4 MMADHC MET SCG3 METTL5 GTF2H2C DR1 TXLNA SRSF2 MFSD11
LAMTOR5 SPHK1 PHF20 EAPP AP1AR ALG10B RAB4A NT5DC1 ASNSD1 ASDURF ZNF721 ZNF341 RNF227 PIGG INPP1 AK2 SPRYD4 PPA2 NMS LSM2 HAPSTR1 RWDD1 NDUFA12 GINS2 GFPT1
FANCA CCDC34 ABHD12 TMEM14A PSMD12 CLK1 RPS6 MRPL19 CCDC43 URGCP UFL1 UBE2D4 SMG1 MPHOSPH10 MCEE ACTL6B UGP2 UBOX5 TIMM22 NADK2 HS1BP3 GMNN FASTKD5 E2F1 CEP131
TTC23L NT5C AGGF1 RPL37A RNF103 SURF6 SNAP47 SLC25A13 PDS5A JMJD4 ASCC1 ANAPC16 RAP2B QTMAN BIRC6 TNKS2 MYH7B GSS PPP1R3C PDP2 NCKIPSD CNPPD1 ZC3H7A WDR75 RICTOR
OLA1 LANCL1 CPS1 CDKN2C AKAP10 TRMT11 TOMM5 TMEM169 UQCC5 PECR KDM1A CTR9 TTC7A NDUFS7 MCFD2 ACTR3 SOS1 NANP GCA FAAH EIF3C TTC32 EZH1 DIS3L2 CRNKL1
CFAP61 SUGP2 NUP50 H4C11 ARMC6 TRIM26 TIGD2 SNX17 SF3A3 EIF2B4 DNAJA2 CCT2 TSLIG1 RBBP4 PCK2 P4HA1 MTMR2 ZNF644 FAM149B1 ECD ZNF778 ZNF706 SLC3A2 SFT2D3 PSMG4
KHDRBS1 GXYLT1 ANKEF1 TTI2 PTPN1 PGD PCMTD2 MNAT1 MAT2A XTBD1 CADPS2 XRCC5 UTS2R TMA16 TENT4A SSBP1 PSME4 PLLP KAT5 FNIP1 CLTB SMIM8 MIEN1 MAPK14 LGMN
KCTD5 HERPUD2 ZSCAN25 SRSF1 SETD6 RBKS MPHOSPH6 HMGCS1 ESD BABAM2 AGL RNF149 NUP54 GPR78 CENPBD1P CDKN2AIP WDFY1 TNPO1 TIPIN PAQR4 MIS18BP1 DHRS4L1 SLC25A51 MAPK1IP1L KIFC1
COG7 CLCN7 ZNG1A SMC5 SMC3 POLE2 NT5C3A IGF1R HESX1 CHEK1 ARFGAP1 APPL1 RETSAT RBL1 NPHP1 DUS3L AP3S2 ZNF397 YARS1 S100PBP RSAD1 ROMO1 RAMAC R3HCC1 NFS1
LRCH3 ITPR1 ASPH XYLB NUS1 NCAPG LRP6 HAAO DBNL TRDMT1 SMPD3 RALGAPA1 LOC100287896 LIPT2 C19orf53 UQCRC1 TRIM8 PFN2 CPPED1 VCPKMT TMEM14B RPS15A KCTD18 EPB41L4B COPS8
SMAD5 KIZ H3C3 GARS1 DNTTIP2 DARS1 ASF1A AKR1A1 TDRKH PHOSPHO2 MTCH2 MOCS3 FAM177A1 DPM1 CTNNBL1 CFDP1 CFAP210 ATXN1L WFDC3 REXO5 MCM6 ERI2 DNTTIP1 BAG2 ADAM17
RTF2 ZC3H15 SAR1B PSMB2 DPH6 ZC3H8 UGGT1 TRAM1 RARS1 ADISSP USP15 TRMU SMARCD2 MRPL38 HDDC2 SRSF7 SARAF PTPN2 NCOA3 NANS NAA50 ZNG1B BAZ1A ATP6V1A TSN
SIRT5 MRPL45 MOGAT1 CCDC86 MRPL27 MRPL16 LTBR H1-4 EME1 DDX19A ZSCAN12 STMP1 SEC24A OSTC MARS2 LARP1 KCNH4 FANCD2 ZNF451 SETD9 PSMD14 PDE7A MMAA CCDC138 IFT56
TOP1 PPP4R3B PFDN4 PCNX4 NME6 C6orf136 PGCKA1 QTGAL TRMT61B PELI1 NFATC3 MRS2 ATP7B ALG6 ALG11 USP31 UQCC2 PTGES3 PPIP5K2 NFE2L2 GIN1 C8orf33 ARHGEF12 ZNF770 SIK2
